Organism: Mus musculus (genes given as human orthologs)
Source: Harmonizome dataset Allen Brain Atlas Adult Mouse Brain Tissue Gene Expression Profiles
Set type: tissue
Association: gene-tissue associations by differential expression of gene across tissues
Measurement: gene expression by in situ hybridization

High expression (800):
TFR2 ASB14 SLCO2B1 ZNF319 SLC35B3 OR8D4 ZNF112 XIRP1 APOBR NT5C3A IL4 TRMU PLAC8 LYPD4 GAS2L1 CCNH RPL17 KLHDC7A RNF6 FBXO33 ERVFRD-1 MBTPS2 USP20 BCL2L14 MAP1LC3B
WDR37 SAP30L MAP2K7 CAPZA3 ABCA13 RNF217 GPC2 CSGALNACT2 DNAJC5G PBDC1 SERAC1 PARD6G TBC1D15 TARM1 NOBOX TMX2 NAPSA CAVIN4 RPL3L FASTKD3 TC2N CPAP TBL1XR1 MUS81 PLAAT5
MSGN1 ITGA2 CYP7A1 LTA4H KPLCE ALDH1A3 YARS1 SKP2 CCNO GORASP2 SNRPD3 NUPR2 INTS4 C8orf74 USP49 PKD2L1 STAU2 BIN1 ADAMTSL4 KLHDC9 STX17 SAE1 KCNS3 GLRB TBATA
HAPLN2 MARCHF10 ZNF638 GTF3A FAM162A DFFB ACTB GPR37 OLIG3 MAST4 SLC24A1 ATF4 AICDA MARCHF5 SRP68 SCAPER APLP1 ACAD8 CLCN2 RAB3A TIMM23 CRAT ADAMTS17 HMX3 ANKRD28
FGF20 OTX1 NECAP1 MID1 NSMAF NUDT15 ADAM23 PSAPL1 ACAD11 DNAJC5B BEND3 TBXAS1 AQP11 PGCKA1 TTC38 RHAG ART3 APLP2 ZCWPW1 GHRH AARS1 DARS2 ZFP3 COA4 OFD1
PPA1 CLDN22 MED19 MUL1 SPSB1 DMBX1 REL ATP6V1B2 BBC3 TYW3 POFUT2 BOLA1 GAB1 TCAIM ALDOC ONECUT2 RAB3GAP1 TCF19 DIS3L ENPP4 FCHO2 PHETA2 RIC3 ZNF398 NPHP3
TMEM192 TMEM52B MGAT4B CLEC4D FOXF1 DTD1 PSME3IP1 TOP3A MMP19 PARG RAPSN CYTH2 ZNF341 KISS1 MINAR1 SLC16A12 PEX16 UCP3 MB RAB5A SNN CREB1 CDC50B PARP16 RHOQ
PRODH2 PRPF18 CATSPER2 TRIM8 SNAP25 SHE LINGO4 RHOT1 SPDL1 MBNL1 BHMT2 FAM81B CYTH4 JAK3 EHF HYAL2 CLDN17 ARMCX5 AP2M1 GUCY1A2 SPN NIPA1 IL7R CSTB LOC100505478
GNRHR NMRK1 CHRNA1 CCDC154 METTL15 PARD6B PIK3CA BTD NODAL NAA30 SCN8A ZSCAN30 MOB3B MAP1LC3A HMX1 CCDC97 BCAS3 FIG4 PRKAA1 HAS3 DDX11 WEE1 APCS LEPROTL1 KAT5
DDX27 MINDY1 TCIRG1 ESD LCN9 FAM216B SRSF10 MRPS9 DSC2 BLMH ABRAXAS2 MRPL4 TMEM260 BCL2 NKPD1 PAX8 FAM111A NDUFAF7 TPPP2 EPRS1 ARTN PHYKPL SLC25A17 ZKSCAN2 DDX21
TALDO1 MAP2K6 COPZ2 RP1 PYGB TMTC3 MYO1D MRPL22 NPC1 ARFGEF2 CCDC39 BCL2L1 SLIRP ATP6V1E1 SLC25A10 SLC25A5 GTPBP3 PNPO PHOX2A USPL1 CR2 ZNF704 IQCH AGR2 KLHDC10
TM9SF4 DCUN1D1 ARL2BP E2F6 KLHL12 SYMPK SRP54 COPA NINL NKIRAS2 MRPL18 PHF20 TMEM132C SEPTIN4 CCT3 TSGA10 PDSS2 IMPA1 AMPD2 ETV3 GALNTL5 KLHL38 ADCY3 MLLT1 QRSL1
ATP5MK NDST2 TONSL CASP16P MAP2K4 DUS2 TRAF3 S1PR4 INSR ZFX UFC1 C9orf43 DOP1B IGSF23 TAAR5 NMRK2 CACTIN LATS1 BORCS8 THRSP KARS1 ERICH3 AWAT1 IL33 ELAPOR2
AGPAT3 IGHMBP2 BLVRA JAM3 YJU2B GUCY2D PCDHB1 ALKBH2 CRYAB IFNGR1 PHOSPHO2 SZT2 SMIM23 EPS15 TMEM25 KIF26B HNF1A GATM LIPT2 CD83 CEBPG GMPS PLP1 SENP8 VEGFD
TAS2R38 SLC36A1 CLCN6 C2orf76 ISCA2 TMEM61 PSMC1 FOXO4 S100A16 MYBL2 PPY NDE1 GLRX3 TM2D3 CYP4F2 SLC39A13 UBE3C CRYGS BLTP3B NRG3 SPAST CMPK2 CPD MIB1 NUDCD1
PRORP TNNI3K RECQL4 CKAP2L CLDN14 MSH3 TADA2B EIF5 RNF128 ABHD17A MDH1B ZSCAN29 NAP1L4 ZBTB14 COG5 ZNF654 ZFP2 ZNF622 MICB CCDC38 TAF7L DNAJC27 DNTTIP2 GSTP1 GTF3C6
KNDC1 NSUN6 ENTPD3 UBE2V2 RANBP1 PDZD7 SUDS3 SLC1A7 NACC1 RHOV SYCE2 CCT5 UPF3B UBQLN3 LMOD2 SNTA1 FAM53C SLC1A1 KIF5B ATP5MG WASHC5 SAMD15 ADH5 MED18 CFAP97
TSPAN32 DNAJC9 KIF22 EPPIN MCM9 KYAT3 EGFL8 GKAP1 USP39 KDM5D RNF208 NDRG3 LEPROT AGAP3 FANCD2OS PCDHA11 SPMAP2 STMN2 RND2 MOSPD3 SFXN5 CCT8 TMEM135 MFN2 PSTK
PPCS THEM6 BCAT1 RRAS ERMARD COL19A1 NXPE3 NKRF SAR1B TRPV1 ZNF174 DISP2 SDR39U1 KLHL26 GADD45GIP1 AIMP1 MAVS DSE THOC5 ATP8B1 NDOR1 SLC34A1 TEAD4 LIN52 TTC1
FOXJ3 GALC ENPP6 SEZ6L2 FAM227A PSMF1 TMEM217 LRP12 F11 AMER1 CUL4A DCTN3 AARD GUK1 LIN9 TRAF7 MCM8 DIP2C BICD2 PLEKHS1 SYT3 NFASC ADIPOR2 PRDM11 GTF2F1
PTPRCAP DCAF8 PRSS22 SLC4A8 C20orf173 VSX2 ERCC8 PGGHG EIF3H RIDA GJB1 GABPA MTF2 RBMS1 SEM1 CRBN SLC6A9 AOC2 PAM16 WDR7 ADAMTS7 RUVBL1 KLHL29 APOB IFT22
GRHL2 SRI RNF222 POLR2M FNDC5 VSIG10 NCDN TTC9C KIF23 FRMD4B CD164L2 LETM2 ANKH PPIP5K2 BMP8A FASTK RFXANK YPEL4 FASTKD1 TMC4 ASCC3 CPEB2 TIMM17A KLK7 UBE2U
G6PC3 CUL5 CLK2 SUPT16H AGO1 MTOR FA2H TJP3 MAD1L1 PSMA7 RAPGEF6 TYMP SMG7 GPHN RAF1 MRPL39 TFAM RELA ZNF143 WNT4 ELAVL1 UAP1 KRT26 XPO4 DNAAF2
ATP1B4 FBXL7 MCF2 RPF2 PLXNA3 TAS2R7 COG6 C12orf56 QDPR ESRRB C16orf86 PTPRT ASPA SYDE2 TNF HSPD1 SOX13 MOB4 ELOVL1 APOL6 HDHD2 NKIRAS1 HECW1 CSK ZBTB1
SCN1A KLF1 TEX44 PDE7A PFDN1 FAN1 THOC7 DMRT3 MRGPRF SSBP3 PPP2R3C UGCG PHB1 ENPP5 NDUFB5 GC DMTF1 EIF3J YWHAH LGALS8 FBXO9 TCEA3 PLEKHA8 CCDC185 PRLHR
PLBD2 XPNPEP2 TLL2 RNF13 MOV10L1 TMC2 CSNK1G2 XTBD1 PLA2G4A EPB41L3 RNF220 PTCD3 COL13A1 MTRFR CA2 STAG3 TWNK SYT12 ABHD10 ABCC8 ADSS2 BBS1 SDAD1 RABEP2 LEMD3
GGA3 PPP1R14A VPS35L WFIKKN1 MRPL35 HPX ING1 HCN2 EIF2B3 APOO ZDHHC12 FDXACB1 PRSS36 TRAT1 ATP5IF1 KLF6 BCAR1 SYNCRIP DIP2A ZCCHC17 RTN2 EIF2AK1 CYP2S1 DENND5A IDUA
RABGAP1 SLC2A2 TLN1 DAND5 FCF1 PANX2 STAT1 THTPA IBTK C20orf141 TAF1B WDR70 MOB2 SOX10 NCKIPSD RMND5A GSN ADAM9 SMU1 CCDC124 FANCA PHGDH DPEP3 MAP2K3 SNX19
TMEM253 SNX32 YWHAE BICD1 MOBP EFCAB11 EBAG9 TMEM165 JHY SMG8 GINS4 GARIN5A AGPAT4 EIF4G2 EMD ZFP91 AGRN CSTA PAX2 RTRAF SPTSSA SENP5 EI24 KLHL32 AZGP1
MCTS1 CTNNA3 INA UBE2J1 CLEC5A PCDHGA3 GLUL CDC16 MTRES1 PIGQ EMC10 SLC39A7 SLC16A6 RPP14 HS6ST1 RAB13 TAT TSHB CNIH1 ERICH6B NACC2 TANGO6 NDUFAB1 IGDCC4 SSNA1
CHM TBX15 REM1 BATF DES ACP6 TTBK2 CEP164 PIK3C2B H3C8 PRIM1 PADI2 CLPX B3GALT5 PADI1 P2RX5 CAPN3 ZNF251 PAX4 MIF DDX52 NR4A2 CHP1 SLC25A12 NPVF
MTHFD2L HLCS HOPX NCS1 SELENOP MOG STK38L NOX3 SIGLEC8 CTBP1 ZNF276 SALL1 MOK SCRT1 LAPTM4B STUB1 CPTP SCGB3A1 KCTD9 ERMP1 PTP4A1 COPRS SLC9B1 SLC35B1 RASGRP3

Low expression (521):
CYRIA, FOXH1, SYTL4, C19orf25, FRMPD2, FGD6, TM4SF4, LECT2, GDF6, CCDC59, MFAP5, EIF4EBP1, NOP16, WDR38, GATA2, VEGFA, BAZ1B, TRAM1, IGFBP5, PRDX6, RASL11A, SH3BP2, SAA2-SAA4, PDK1, PLEK2,
POLR2D, LYRM9, AP1S2, PLA2G10, PTK2, MBL2, SLC7A11, ALG3, HMGCR, PDE6A, CAMK2B, CDCA5, C3orf70, SCN5A, ZNF14, SHISA5, TPD52, STAT5B, NUP88, NETO2, TBC1D10A, CTXN1, ZNF22, GPR26, MTERF4,
PLEKHF1, RSPH4A, SND1, CIAO3, ASTN1, TMC8, MYNN, PLA2G2F, ITM2C, RS1, ACADVL, PCK1, EYA1, MRC1, CAMK2A, PCDHGB6, CREB3L4, PIK3R6, MPP3, RNASE4, LRG1, RIPK1, MTG2, KMO, POLR1G,
CNFN, ZMYND11, GFPT2, TWSG1, FRMD6, THBD, TOMM6, NUP210L, TROAP, NGEF, PNISR, MATN4, NIBAN2, CATSPERG, LRRC32, BORCS7, LRRC2, CA4, XRCC4, MCOLN2, MTX1, LILRA5, LYRM2, PLCG1, CPT1B,
RIPOR2, SERPINA10, LSM6, NCKAP1L, CXCL17, UCP2, TTC13, TEP1, RASSF9, NEURL3, MARCHF4, CHST4, TNS3, UHRF1, OSGEP, PTPN13, B3GNT3, CCSAP, POLE2, MRI1, RIMS3, ST8SIA6, KCNU1, SNX11, SLC68A1,
SNX24, REEP2, ZDHHC6, SLC47A1, INTS13, LMO2, ERP29, MAP2K1, STK32C, ILK, CACNG3, ST8SIA2, ASRGL1, GPR39, TASOR, INPP1, CRTC2, TSLIG2, SDC3, TRRAP, ANGEL1, NXPH3, MFAP3, PCDHGB5, RPE,
LHX6, EGFR, MMP14, AUP1, SDC4, OSBPL10, APOF, EDARADD, PPP1R10, KRT8, LSM2, PLXNC1, CDC42BPA, OR4B1, KCNH5, AP3M2, SLC17A9, ANKS4B, BRD3, GARIN5B, SYNE1, GCA, MPIG6B, RBM47, SYPL2,
MPV17L, TRIB1, EHD2, OR1Q1, ID3, TMT1B, GPR3, PRRC1, IQCF5, PITX2, ELMO2, LRRC40, NFU1, RBPMS, TMEM144, TTC8, PFKFB4, LAP3, THYN1, WASF2, GAL3ST3, ACSS1, HILPDA, ID4, ERLIN2,
NRAP, USP30, NEMP1, SPP2, POGK, LDHA, HMGN1, SEC61A1, SDS, MELTF, AIDA, FAM161B, KALRN, TMEM37, GPR132, MYBPH, FAM89A, UBTF, EPOR, METAP2, BSPRY, RBP4, ICOS, GDPGP1, LACTB2,
GUCY2C, IRF5, ZNF426, TMEM174, SKA2, PIM1, RBP1, SLC25A18, MMP25, CYP2C8, PRR14, LYSMD3, SP6, CELF2, SOCS6, SPAG8, MUC13, FAM32A, CD47, TRAF1, PRND, NRROS, DDOST, ZER1, PCDHGA12,
PAN3, HIGD1C, SLC3A1, FCGR2A, ERBB2, SYT1, TMEM150B, DCAF7, NABP2, MYLIP, SEC14L1, CDK7, ITM2B, VPS45, FCMR, MEF2D, SAPCD2, PLEKHA2, ETV4, MSN, EGR1, KCNK5, ARL13B, DAB2IP, F2RL1,
THOC2, HERC6, BTG3, PDZD11, PCK2, VASH1, ATF7IP, MED25, RGMB, WFDC2, WBP11, SPMIP8, ZBTB22, SAMD3, SPNS3, CPPED1, GRIN2B, XKR4, SRGAP1, CNGA2, KANSL1, HOXC12, SGCE, C1QTNF2, CCNB1,
POFUT3, JMJD1C, RLBP1, ATN1, CUL7, SRRM4, LIAT1, AREG, B2M, SERPINA1, SERPINB9, ARHGEF18, SCARF1, HES5, CIC, AMBN, SCYL3, BRPF3, LPO, ST14, MFAP2, NEMP2, RPL21, SURF4, ADGRB3,
DDX39B, COL7A1, MAT2A, PTPRZ1, CTSA, TBPL1, SLC46A1, FMOD, MISP, ITK, SIKE1, TNFRSF13C, PRR3, SMARCA1, EXOC6, SYNGAP1, FIRRM, ZFP57, KCTD13, EIF4EBP2, MUC15, PCNX4, CORO1A, PSMB8, SEMA3F,
ANKRD23, RREB1, RCN3, OPN4, CCAR1, SLITRK5, FBXO6, ZNF706, UNC13B, SH3D19, VRK2, BTBD8, STAC, ICAM2, DHX33, KDM3A, PCDH20, FAM133B, GPC3, ARPP21, FGFR4, GTF2E2, ZSCAN5B, HOOK2, EMILIN1,
PLA2G3, CEP57L1, HTRA3, MTCL1, HOXA3, ZDHHC7, CENPT, ISLR, RAC1, ICAM5, SEC22A, FNDC7, CACNB1, POLR1D, TOR3A, PHF12, CDIPT, RBM4B, PCDHGA6, FXN, AGPAT1, C16orf46, CPSF7, TOM1, FHIP1B,
RHPN2, CTNND1, ANO2, E2F7, KCNJ9, KCNJ4, THAP2, PPP6R1, PLAC1, SLC22A3, SPATA2L, COL1A2, GAS7, DCPS, USP6NL, TNFRSF1A, NAA35, LSM1, EPYC, GLOD4, MOV10, CFAP206, EBP, XPO1, RTBDN,
PLA2G15, HINFP, CYP7B1, SAP130, APOBEC4, CNNM4, IFT57, RFC5, DLGAP1, ACTRT2, FBXO48, MLIP, EGR3, MYEF2, APOH, MLPH, RBP3, PRMT2IP, YJU2, TLCD4, RPTN, POLR3H, NUP107, PLA2R1, CTDSP1,
SDCCAG8, NARF, SMARCD1, ATP4B, SETDB2, SERBP1, SLC39A4, MYCL, TIMMDC1, MPV17L2, DYNLT4, FFAR3, DUSP18, ZSWIM1, AADAC, TIAM2, SLC66A1, RASD2, CD177, RNF144B, CACNA1G, ZNF25, PCDHGC3, HIPK1, CILK1,
CDC42SE1, SIRPB1, FAM131A, PCED1B, GRM8, ARFGAP1, PEX6, C1QA, TNNT1, RCC1, DCAF12L2, MEI4, ARHGAP45, EPN2, MMD, PIP5K1A, DNAJC17, GIN1, ORC5, DOCK2, TMEM213, NMU, FAM120A, RFC3, VSIR,
CCND3, NAB1, CCDC169, HHIPL2, TKT, MRPS17, KLF11, FCSK, DNTTIP1, COMMD7, RGS1, DHTKD1, CYB561, AMOTL2, FAAP20, DDAH1, GEN1, KDELR1, FGD2, SOBP, MACC1

Gene set: intermediate stratum of r6BL
